Relations of Homo sapiens HIF1A in MSigDB transcription factor motif sets, through Pathway Commons

HIF1A controls expression of AARSD1; ABCB6; ABI2; ADK; AGAP1; AGPAT1; AIFM3; AK3; ALDH1A2; AMPD2; AP3M1; ARL5B; ARPC2; ARRDC3; ARX; ASB3; ASCL1; ATL2; ATOSB; ATP1B3; BAHD1; BCL11A; BCL11B; BCL2 [PMID 25108166, 29341321, 30448556]; BCL2L11.
HIF1A controls expression of BCL6; BHLHE41 [PMID 12354771]; BMAL1; BMP2; BMP6; BMT2; BNIP2; BRSK2; BTBD3; C11orf71; CA9 [PMID 11156414, 12615703, 15184875, 20042640, 25351418, 28552779]; CACNA2D2; CAVIN1; CBX8; CCND2; CDC42EP2; CHAD; CHMP4B; CITED2 [PMID 9887100]; CLSTN3; CLUH; CNOT9; CNPY3; COPZ1; COX4I2.
HIF1A controls expression of CREB3; CSMD3; CSRP3; DAP; DDIT4 [PMID 17307335]; DDX4; DERL1; DERL3; DLL4; DOT1L; DSCAM; DSCAML1; DUSP7; E2F3; EED; EIF1; EIF2AK3; EIF4G1; ELOVL6; EMC1; EML1; EN1; ENO1 [PMID 8955077, 9436976, 27287256]; ENTPD7; EPB41L4B.
HIF1A controls expression of EPHB3; EPO [PMID 7836384, 8387214, 8408001, 8663540, 8917528, 9027736 and 4 more]; ERF; ERLEC1; ERLIN1; ERO1A; ESRRA; FAM162A; FCHSD2; FGF10; FGF11; FGF17; FGF6; FHOD1; FKBP3; FOXO4; G6PC3; GADD45B; GAPDH; GBE1; GCSH; GOLGA4; GOLT1A; GOLT1B; GPM6B.
HIF1A controls expression of GRK6; GYS1; HBEGF; HDAC3; HIF3A; HIRA; HMGA1; HMGN2; HMGXB4; HNRNPUL1; HOXA2; HOXA7; HPCAL4; HSPA9; HYAL2; IGF2BP1; IGF2BP3; IKZF2; IL1RAPL1; ING3; INSM1; IPO13; IRF2BP1; IRF2BPL; IRX4.
HIF1A controls expression of ITCH; JADE1; JADE2; JPH1; KCNG3; KCTD15; KDM3A [PMID 20881000]; KDM4B; KICS2; KLF11; KLF9; KLHDC3; KLHL35; KMT2E; KPNB1; KTN1; LDHA [PMID 8955077, 9632793, 11739637, 14645546, 30448556]; LHX2; LHX5; LIG1; LRP2BP; LRP8; LRRTM1; LTBP1; MACO1.
HIF1A controls expression of MARCKSL1; MAX; MCM8; MEA1; MEF2C; MGLL; MGME1; MICAL2; MID1IP1; MPL; MRPL40; MRTO4; MYLK; MYO19; NANS; NAV2; NCAPH2; NFIL3; NPAS2; NPR3; NR1D1; NR2F2; NRBF2; NRF1; NT5DC2.
HIF1A controls expression of NTMT1; NUP98; NXPH1; NXPH4; ONECUT1; OSER1; P3H3; P4HA1 [PMID 23423382]; PABPC1; PATZ1; PDGFB; PDK3; PDP2; PES1; PGK1 [PMID 9436976, 10353251, 14645546, 23958427, 30448556]; PGM3; PHF12; PHLPP1; PIGW; PIK3IP1; PIM1; PITPNC1; PITX2; PLPP5; PNLDC1.
HIF1A controls expression of PNOC; POLA1; POLR3E; PPL; PPM1E; PPP1R3B; PPP1R3C; PPRC1; PPT2; PRDM13; PRDX4; PRIMA1; PRKAR2A; PRMT1; PROK2; PRR7; PSD; PSMD5; PSME3; PTEN [PMID 29501572]; PTGES3; PTPRF; PTPRJ; QRICH1; RAB10.
HIF1A controls expression of RAB33A; RAMP2; RBM7; RCC2; RCOR2; RECQL; RELL2; REV1; RFX5; RGS16; RIMKLA; RNF5; RORA [PMID 7926749, 14742449]; RPIA; RPL22; RTN4R; RTRAF; RUNDC1; RUNX1T1; RUVBL2; RWDD2A; RXRB; SCAMP2; SCYL1; SEC31A.
HIF1A controls expression of SELENOM; SEZ6L2; SHISA6; SLC12A4; SLC12A5; SLC26A10P; SLC2A1 [PMID 9436976, 14645546, 15280364, 17442736, 30448556]; SLC2A10; SLC37A4; SLC39A7; SLC4A11; SLC6A1; SLC6A12; SLC6A7; SLC9A5; SLITRK4; SNCB; SNX12; SNX5; SORCS3; SOX14; SOX2 [PMID 25805230]; SPOP; SRF; SRFBP1.
HIF1A controls expression of SRSF1; SRSF5; SRSF6; ST6GAL1; STC1; STMN1; TBC1D20; TBC1D8B; TEF; TET2; TFRC [PMID 10446188]; TIAL1; TIAM1; TIMM10; TLE3; TLL1; TLN1; TLNRD1; TMEM132E-DT; TMTC1; TRIM3; TRIM33; TRMT6; TRPC4AP; TSKU.
HIF1A controls expression of TSSK3; TWIST1; TXLNG; UBA1; UBR4; UBXN10; UQCC2; USF2; USP37; USP4; UTP18; VAPB; VEGFA [PMID 8756616, 8816435, 8917528, 11739637, 14645546, 14744778 and 16 more]; WDR1; WEE1; XPNPEP1; XRN2; YBX1; YEATS2; ZBTB10; ZBTB37; ZBTB47; ZIC2; ZSWIM9; ZZZ3.
HIF1A has its expression controlled by ARNT; FOXO4; HNF1A; IL10; MAX; MEIS1; MYC; NHLH1; PAX4; REPIN1; SREBF1; TCF3; TFAP2A; TFAP2C; TFCP2; TGIF1; YY1; ZBTB14; ZEB1.